Organism: Nakaseomyces glabratus CBS 138
Source: Gene Ontology annotations
Aspect: biological process
Evidence codes: IEA electronic annotation

Genes annotated directly (1):
- RPB1: acts upstream of or within, IEA

Further genes annotated to more specific terms (2):
CAGL0H04411g CAGL0G09317g

GO term: termination of RNA polymerase II transcription
A transcription termination process that completes the production of a primary RNA polymerase II transcript.
Identifier: GO:0006369
Synonyms: RNA 3'-end formation by RNA polymerase II; RNA polymerase II transcription termination; transcription termination from Pol II promoter; transcription termination from RNA polymerase II promoter
Parent terms: is a DNA-templated transcription termination; part of transcription by RNA polymerase II
Child terms with annotated genes: termination of RNA polymerase II transcription, exosome-dependent (2)
